# methylselenol reductase activity

Organism: Mus musculus
Source: Gene Ontology annotations
Aspect: molecular function
Evidence codes: IDA direct assay

Catalysis of the reaction: NADPH + H+ + CH3SeOH = NADP+ + CH3SeH + H2O.

Genes annotated directly (1):
- Txnrd1 (thioredoxin reductase 1): enables, IDA (part of selenium compound metabolic process) PMID:11782468

Identifier: GO:0098625
Parent terms: is a oxidoreductase activity, acting on NAD(P)H
